Organism: Homo sapiens
Source: Enrichr library BioPlex 2017
Set type: proteins that physically interact with the named protein or belong to its complex
Resource: http://bioplex.hms.harvard.edu/

Genes (17):
FSHR, PCDHA12, MRAP2, PCDHB7, IL20RA, PCDHGB4, ZNRF4, KCNS3, PRKCQ, PCDHAC2, PCDHB16, PCDHGB1, PCDHB11, ICOSLG, PCDHAC1, CNGA3, IL17RC

Gene set: C2CD2L
